Organism: Homo sapiens
Source: Rat Genome Database disease ontology annotations
Evidence codes: IAGP association of genotype and phenotype; IDA direct assay; IEP expression pattern; IMP mutant phenotype

Genes annotated directly (11):
- BCAR1 (BCAR1 scaffold protein, Cas family member): IDA PMID:11605729
- BRCA2 (BRCA2 DNA repair associated): IAGP from ClinVar PMID:11927503
- BSG (basigin (Ok blood group)): IEP PMID:9154157
- CD44 (CD44 molecule (IN blood group)): disease progression, IDA PMID:16425351
- EBAG9 (estrogen receptor binding site associated antigen 9): severity, IEP PMID:12054692
- PLK4 (polo like kinase 4): IEP PMID:26439168
- RICTOR (RPTOR independent companion of MTOR complex 2): IEP PMID:20978191; IMP PMID:20978191
- SLCO1B3 (solute carrier organic anion transporter family member 1B3): disease progression, IEP PMID:17760952
- TNFRSF10A (TNF receptor superfamily member 10a): IEP PMID:17011986
- TP73 (tumor protein p73): IEP PMID:17011986
- XIAP (X-linked inhibitor of apoptosis): severity, IEP PMID:17350670

Further genes annotated to more specific terms (68):
- CLDN4 (claudin 4)
- SNTA1 (syntrophin alpha 1)
- INHA (inhibin subunit alpha)
- AURKA (aurora kinase A)
- CDH1 (cadherin 1)
- SOCS2 (suppressor of cytokine signaling 2)
- IL13 (interleukin 13)
- CRKL (CRK like proto-oncogene, adaptor protein)
- UBR5 (ubiquitin protein ligase E3 component n-recognin 5)
- HSD17B1 (hydroxysteroid 17-beta dehydrogenase 1)
- BRMS1 (BRMS1 transcriptional repressor and anoikis regulator)
- ERBB2 (erb-b2 receptor tyrosine kinase 2)
- MIER3 (MIER family member 3)
- PTGS2 (prostaglandin-endoperoxide synthase 2)
- ADAM28 (ADAM metallopeptidase domain 28)
- KIT (KIT proto-oncogene, receptor tyrosine kinase)
- PRKCI (protein kinase C iota)
- ABCB1 (ATP binding cassette subfamily B member 1)
- CD274 (CD274 molecule)
- AKT1 (AKT serine/threonine kinase 1)
- NTRK3 (neurotrophic receptor tyrosine kinase 3)
- DLG1 (discs large MAGUK scaffold protein 1)
- CCL5 (C-C motif chemokine ligand 5)
- XRCC1 (X-ray repair cross complementing 1)
- HOXB7 (homeobox B7)
- SOCS3 (suppressor of cytokine signaling 3)
- AGER (advanced glycosylation end-product specific receptor)
- RAD54L (RAD54 like)
- SOCS1 (suppressor of cytokine signaling 1)
- KISS1 (KiSS-1 metastasis suppressor)
- RUNX3 (RUNX family transcription factor 3)
- CCND3 (cyclin D3)
- MET (MET proto-oncogene, receptor tyrosine kinase)
- FGD1 (FYVE, RhoGEF and PH domain containing 1)
- ARPC2 (actin related protein 2/3 complex subunit 2)
- CLU (clusterin)
- WIF1 (Wnt inhibitory factor 1)
- ADGRB1 (adhesion G protein-coupled receptor B1)
- NEFL (neurofilament light chain)
- SMAD4 (SMAD family member 4)
- AR (androgen receptor)
- SOD2 (superoxide dismutase 2)
- TMBIM6 (transmembrane BAX inhibitor motif containing 6)
- RAD50 (RAD50 double strand break repair protein)
- JUP (junction plakoglobin)
- BAG1 (BAG cochaperone 1)
- ANXA1 (annexin A1)
- ANXA2 (annexin A2)
- ATF4 (activating transcription factor 4)
- IL18 (interleukin 18)
- ATM (ATM serine/threonine kinase)
- AREG (amphiregulin)
- MAP2K4 (mitogen-activated protein kinase kinase 4)
- HIF1A (hypoxia inducible factor 1 subunit alpha)
- PCNA (proliferating cell nuclear antigen)
- NHERF1 (NHERF family PDZ scaffold protein 1)
- VEGFC (vascular endothelial growth factor C)
- BRCA1 (BRCA1 DNA repair associated)
- POLD1 (DNA polymerase delta 1, catalytic subunit)
- NCOA4 (nuclear receptor coactivator 4)
- CSNK1E (casein kinase 1 epsilon)
- PTGER1 (prostaglandin E receptor 1)
- SERPINB5 (serpin family B member 5)
- CDKN2A (cyclin dependent kinase inhibitor 2A)
- EZH2 (enhancer of zeste 2 polycomb repressive complex 2 subunit)
- FOXC1 (forkhead box C1)
- FHIT (fragile histidine triad diadenosine triphosphatase)
- MMP13 (matrix metallopeptidase 13)

Disease: breast ductal carcinoma
A breast carcinoma that derives from the lining of milk ducts.
Identifier: DOID:3007
Synonyms: BREAST DUCTAL ADENOCARCINOMA; ductal breast carcinoma; duct carcinoma
Parent terms: is a breast carcinoma; is a Ductal Carcinoma
Child terms with annotated genes: invasive ductal carcinoma (71)
